Organism: Rattus norvegicus
Source: miEAA, GO Annotations indirect mature

microRNAs (3):
rno-miR-29a-3p, rno-miR-29c-3p, rno-miR-29b-3p

microRNA set: response to sterol depletion (GO:0006991)
